Unknown: prion domain
Caenorhabditis elegans, WormCat

Genes (70):
pqn-80 pqn-27 pqn-62 pqn-29 scc-2 pqn-90 abu-12 pqn-57 pqn-35 pqn-96 pqn-76 pqn-67 pqn-72 pqn-52 pqn-70 gei-8 pqn-41 pqn-31 pqn-39 pqn-91 srlf-36 pqn-82 dbd-8 imph-1 mdt-30
pqn-53 pqn-65 pqn-51 pqn-73 pqn-2 pqn-68 abu-13 pqn-63 pqn-83 pqn-18 pqn-37 pqn-25 pqn-15 T21B6.3 pqn-22 tent-5 pqn-21 pqn-26 C05C9.3 abu-14 abu-15 pqn-54 pqn-94 pqn-89 pqn-42
pqn-75 pqn-79 pqn-88 pqn-71 pqn-87 pqn-11 pqn-13 pqn-20 pqn-36 pqn-10 pqn-8 pqn-78 pqn-48 mask-1 pqn-16 pqn-92 Y75B8A.6 srlf-37 trpl-5 pqn-24
